# uterus morphogenesis

Organism: Canis lupus familiaris
Source: Gene Ontology annotations
Aspect: biological process
Evidence codes: IEA electronic annotation

The process in which anatomical structures of the uterus are generated and organized.

Genes annotated directly (2):
- NIPBL (NIPBL cohesin loading factor): involved in, IEA
- STRA6 (signaling receptor and transporter of retinol STRA6): involved in, IEA

Identifier: GO:0061038
Parent terms: is a developmental process involved in reproduction; is a animal organ morphogenesis; part of uterus development
